microRNA set: TTC7A
Species: Homo sapiens
Database: miEAA, miRTarBase mature

microRNAs (2):
hsa-miR-10a-5p hsa-miR-124-3p
